microRNA set: ADAMTS4
Species: Homo sapiens
Database: miEAA, NPInter mature

microRNAs (54):
- hsa-miR-23b-3p
- hsa-miR-96-3p
- hsa-miR-98-5p
- hsa-miR-384
- hsa-miR-345-5p
- hsa-miR-876-3p
- hsa-miR-4284
- hsa-miR-3065-3p
- hsa-miR-3144-3p
- hsa-miR-149-3p
- hsa-miR-4270
- hsa-miR-324-3p
- hsa-miR-3121-3p
- hsa-miR-1915-3p
- hsa-miR-3151-5p
- hsa-miR-362-3p
- hsa-miR-4323
- hsa-miR-4263
- hsa-miR-1321
- hsa-miR-539-5p
- hsa-miR-299-3p
- hsa-miR-126-3p
- hsa-miR-1226-3p
- hsa-miR-496
- hsa-miR-1268a
- hsa-miR-380-3p
- hsa-miR-3167
- hsa-miR-202-3p
- hsa-miR-1258
- hsa-miR-377-3p
- hsa-miR-936
- hsa-miR-4308
- hsa-miR-155-3p
- hsa-miR-330-3p
- hsa-miR-500a-3p
- hsa-miR-329-3p
- hsa-miR-3162-5p
- hsa-miR-182-3p
- hsa-miR-30b-3p
- hsa-miR-589-3p
- hsa-miR-23a-3p
- hsa-miR-3123
- hsa-miR-325
- hsa-miR-32-3p
- hsa-miR-651-5p
- hsa-miR-411-3p
- hsa-miR-197-3p
- hsa-miR-495-3p
- hsa-miR-3125
- hsa-miR-125a-3p
- hsa-miR-130a-3p
- hsa-miR-1914-3p
- hsa-miR-485-3p
- hsa-miR-1271-5p
